Transcription factor: CAT (catalase) (part 1 of 2)
Species: Homo sapiens
Database: TFLink, small- and large-scale evidence

Targets (6124):
A1BG, AAAS, AADAT, AAK1, AAMDC, AANAT, AARD, ABAT, ABCA1, ABCA13, ABCA2, ABCA3, ABCA5, ABCA7, ABCB4, ABCB6, ABCB9, ABCC11, ABCC4, ABCC5, ABCC8, ABCD3, ABCG1, ABCG2, ABHD1,
ABHD11, ABHD12, ABHD14A, ABHD14A-ACY1, ABHD14B, ABHD15, ABHD17A, ABHD17B, ABHD17C, ABHD18, ABHD3, ABHD4, ABHD5, ABHD6, ABHD8, ABI3, ABITRAM, ABL1, ABL2, ABLIM2, ABLIM3, ABR, ABTB3, ACAA1, ACAA2,
ACACA, ACACB, ACAD10, ACADL, ACADS, ACAN, ACAP2, ACAP3, ACBD4, ACBD7, ACD, ACER3, ACHE, ACKR3, ACOT11, ACOT12, ACOT4, ACOX3, ACOXL, ACP1, ACP5, ACP6, ACP7, ACRBP, ACSBG1,
ACSF2, ACSF3, ACSL4, ACSL6, ACSS2, ACSS3, ACTA1, ACTB, ACTG1, ACTL6B, ACTN2, ACTN3, ACTN4, ACTR1B, ACTR2, ACTR3C, ACVR1B, ACVR1C, ACVR2A, ACVR2B, ACVRL1, ACY1, ACYP2, ADAD1, ADAD2,
ADAM10, ADAM19, ADAM22, ADAM32, ADAM33, ADAM8, ADAMTS1, ADAMTS10, ADAMTS12, ADAMTS16, ADAMTS17, ADAMTS18, ADAMTS19, ADAMTS2, ADAMTS20, ADAMTS3, ADAMTSL1, ADAMTSL2, ADAMTSL3, ADAMTSL5, ADAP1, ADAR, ADARB1, ADCK1, ADCK5,
ADCY1, ADCY2, ADCY3, ADCY4, ADCY7, ADCY8, ADCY9, ADCYAP1R1, ADD2, ADD3, ADGB, ADGRB2, ADGRF3, ADGRG4, ADGRL1, ADGRL4, ADGRV1, ADHFE1, ADISSP, ADM2, ADNP, ADNP2, ADORA1, ADORA2B, ADPGK,
ADPRH, ADPRM, ADPRS, ADRA1A, ADRA1B, ADRA1D, ADRA2A, ADRA2B, ADRB1, ADRM1, ADSS1, AEBP1, AEBP2, AEN, AFAP1L1, AFAP1L2, AFDN, AFF1, AFF2, AFF3, AGAP1, AGAP2, AGAP3, AGAP4, AGBL4,
AGBL5, AGMO, AGO1, AGO2, AGPAT2, AGPAT3, AGPAT5, AGRN, AGTPBP1, AGTR1, AHCTF1, AHCY, AHCYL1, AHDC1, AHNAK, AHNAK2, AIFM3, AIRE, AJAP1, AJM1, AJUBA, AK1, AK2, AK3, AK4,
AK5, AK6, AK7, AKAIN1, AKAP1, AKAP11, AKAP12, AKAP17A, AKAP19, AKAP7, AKAP8, AKAP8L, AKIRIN1, AKIRIN2, AKR7L, AKT1, AKT3, ALDH1A2, ALDH1A3, ALDH1L2, ALDH4A1, ALG1, ALG12, ALG2, ALG6,
ALK, ALKAL1, ALKAL2, ALKBH4, ALKBH7, ALOX12, ALOX12B, ALOX15, ALOX5, AMDHD1, AMDHD2, AMER3, AMFR, AMIGO1, AMN, AMOT, AMOTL1, AMOTL2, AMPH, AMZ1, AMZ2, ANAPC13, ANAPC5, ANGEL1, ANGPTL4,
ANHX, ANK1, ANK3, ANKAR, ANKDD1A, ANKFY1, ANKH, ANKIB1, ANKLE1, ANKMY1, ANKRD10, ANKRD11, ANKRD13A, ANKRD13B, ANKRD13D, ANKRD16, ANKRD17, ANKRD18A, ANKRD18B, ANKRD20A8P, ANKRD23, ANKRD27, ANKRD28, ANKRD30A, ANKRD30B,
ANKRD30BL, ANKRD33, ANKRD36, ANKRD36B, ANKRD36C, ANKRD39, ANKRD40, ANKRD53, ANKRD54, ANKRD60, ANKRD62, ANKRD63, ANKRD9, ANKS1B, ANKS3, ANKS6, ANKZF1, ANLN, ANO1, ANO10, ANO4, ANO5, ANO7, ANP32A, ANP32E,
ANPEP, ANTKMT, ANTXR2, ANXA11, ANXA2, ANXA4, ANXA5, AOPEP, AP1S1, AP2A1, AP2A2, AP3B2, AP3D1, AP3M2, AP3S1, AP4E1, AP4M1, AP4S1, AP5B1, AP5S1, AP5Z1, APBA1, APBA2, APBA3, APBB1,
APBB2, APBB3, APC2, APCDD1, APEH, APH1B, APLP1, APOB, APPL1, APTX, AQP3, AQP4, AQP5, ARAP1, ARAP3, ARF1, ARFGAP2, ARFGEF1, ARFGEF2, ARFRP1, ARHGAP10, ARHGAP17, ARHGAP20, ARHGAP21, ARHGAP22,
ARHGAP23, ARHGAP27, ARHGAP28, ARHGAP32, ARHGAP33, ARHGAP39, ARHGAP4, ARHGAP42, ARHGAP44, ARHGAP45, ARHGAP5, ARHGAP6, ARHGAP8, ARHGAP9, ARHGDIA, ARHGDIG, ARHGEF1, ARHGEF10L, ARHGEF18, ARHGEF19, ARHGEF25, ARHGEF26, ARHGEF28, ARHGEF33, ARHGEF37,
ARHGEF39, ARHGEF4, ARHGEF40, ARHGEF7, ARID1A, ARID1B, ARID3A, ARID3C, ARID4A, ARID4B, ARID5A, ARIH1, ARK2C, ARL10, ARL4C, ARL5A, ARL6IP4, ARL8B, ARMC10, ARMC3, ARMC5, ARMC6, ARMCX4, ARMH1, ARMH3,
ARPC1B, ARPC5L, ARPIN, ARPIN-AP3S2, ARPP21, ARRB1, ARRDC3, ARSD, ARSI, ARV1, ARVCF, ARX, AS3MT, ASAP2, ASAP3, ASH1L, ASIC1, ASIC2, ASIC3, ASL, ASMTL, ASPA, ASPHD2, ASPSCR1, ASTN1,
ASTN2, ASXL1, ASXL3, ASZ1, ATAD3A, ATCAY, ATE1, ATF1, ATG10, ATG12, ATG13, ATG16L2, ATG2A, ATG4B, ATG4D, ATG9A, ATG9B, ATIC, ATL1, ATL2, ATL3, ATMIN, ATN1, ATOH8, ATOSA,
ATP10A, ATP11A, ATP11B, ATP12A, ATP13A1, ATP13A2, ATP1A1, ATP1A3, ATP1B2, ATP1B3, ATP2A1, ATP2B2, ATP2B3, ATP2C1, ATP2C2, ATP4A, ATP5F1A, ATP5F1D, ATP5F1E, ATP5MJ, ATP5PD, ATP6AP1, ATP6AP2, ATP6V0B, ATP6V1A,
ATP6V1B2, ATP6V1C2, ATP6V1E2, ATP8A2, ATP8B1, ATP8B2, ATP9A, ATP9B, ATPAF1, ATPAF2, ATPSCKMT, ATRAID, ATRIP, ATRNL1, ATXN1L, ATXN2, ATXN3, ATXN7, ATXN7L2, ATXN7L3, AUH, AUNIP, AURKAIP1, AUTS2, AVPR1B,
AXIN1, AXIN2, AZIN1, AZIN2, B3GALNT1, B3GALNT2, B3GALT4, B3GALT5, B3GAT2, B3GNT2, B3GNT4, B3GNT5, B3GNT7, B4GALNT1, B4GALNT3, B4GALNT4, B4GALT2, B4GALT4, B4GALT6, B4GALT7, BAALC, BACH1, BAD, BAG1, BAG5,
BAHCC1, BAIAP2L2, BANF1, BANP, BAP1, BAP18, BARHL1, BARHL2, BARX2, BASP1, BATF3, BAX, BAZ1B, BBIP1, BBOF1, BBX, BCAM, BCAN, BCAP29, BCAR3, BCAT1, BCAT2, BCKDK, BCL11A, BCL2,
BCL2L1, BCL2L10, BCL2L11, BCL3, BCL6, BCL7A, BCL7C, BCL9, BCL9L, BCOR, BCR, BDH1, BDNF, BEAN1, BEND3, BEND4, BEND5, BET1L, BHLHE22, BHLHE23, BHLHE40, BICC1, BICD1, BICD2, BICDL1,
BICDL2, BICRA, BICRAL, BID, BIK, BIN2, BIVM, BLCAP, BLTP1, BLTP2, BLTP3B, BLVRB, BMAL2, BMF, BMI1, BMP1, BMP4, BMP7, BMP8A, BMPER, BMPR1A, BMPR2, BMS1, BNC1, BOD1,
BOLL, BOP1, BPHL, BRAP, BRAT1, BRD3, BRD3OS, BRD4, BRD9, BRF1, BRI3, BRINP1, BRINP2, BRME1, BRPF1, BRSK1, BRSK2, BSG, BSN, BSPRY, BTBD19, BTBD3, BTBD6, BTBD7, BTG1,
BTNL9, BTRC, BZW1, C10orf53, C10orf67, C11orf24, C11orf87, C11orf91, C11orf96, C12orf56, C14orf132, C14orf39, C17orf107, C17orf58, C17orf75, C18orf32, C19orf67, C19orf73, C1GALT1, C1orf159, C1orf167, C1orf216, C1orf35, C1orf50, C1orf53,
C1orf94, C1QBP, C1QL1, C1QL2, C1QTNF12, C1QTNF2, C1QTNF8, C2, C21orf91, C2CD2, C2CD2L, C2CD4B, C2CD4C, C2orf15, C2orf72, C2orf81, C2orf92, C3orf18, C3orf62, C3orf70, C3orf80, C4orf36, C5orf24, C5orf52, C5orf63,
C6orf132, C6orf141, C6orf47, C7orf25, C7orf57, C8orf34, C8orf76, C8orf82, C8orf88, C9orf50, C9orf78, C9orf85, CA10, CA12, CA2, CA7, CA8, CA9, CAB39, CABCOCO1, CABIN1, CABLES1, CABP1, CABYR, CACHD1,
CACNA1A, CACNA1B, CACNA1C, CACNA1D, CACNA1E, CACNA1F, CACNA1G, CACNA1H, CACNA2D1, CACNA2D3, CACNB1, CACNB2, CACNB3, CACNB4, CACNG2, CACNG4, CACNG5, CACNG6, CACNG7, CACTIN, CAD, CADM2, CADM3, CADPS, CADPS2,
CALCB, CALCR, CALHM2, CALHM6, CALY, CAMK1, CAMK1D, CAMK2B, CAMK2D, CAMK2N1, CAMK2N2, CAMK4, CAMKK2, CAMKV, CAMSAP3, CAMTA1, CAND2, CANT1, CANX, CAPN1, CAPN10, CAPN12, CAPN14, CAPN15, CAPN5,
CAPNS1, CAPRIN1, CAPRIN2, CAPZA2, CARD10, CARD11, CARD19, CARD9, CARHSP1, CARM1, CARMIL2, CARMIL3, CARNS1, CARS2, CASD1, CASKIN1, CASP2, CASR, CAST, CASZ1, CATSPER2, CATSPERE, CATSPERG, CATSPERZ, CAV1,
CAV2, CAVIN3, CBARP, CBFA2T3, CBFB, CBL, CBLB, CBLN1, CBLN4, CBX3, CBX4, CBX7, CBX8, CC2D1A, CC2D1B, CC2D2B, CCAR2, CCDC102B, CCDC106, CCDC126, CCDC136, CCDC137, CCDC142, CCDC144A, CCDC144NL,
CCDC148, CCDC149, CCDC154, CCDC157, CCDC17, CCDC178, CCDC194, CCDC3, CCDC34, CCDC38, CCDC40, CCDC42, CCDC47, CCDC62, CCDC69, CCDC71, CCDC74A, CCDC78, CCDC85C, CCDC88B, CCDC88C, CCDC91, CCDC92, CCDC93, CCER1,
CCER2, CCKBR, CCL28, CCM2L, CCN1, CCN5, CCNA1, CCND2, CCND3, CCNE1, CCNE2, CCNF, CCNG2, CCNI, CCNJL, CCNL1, CCNL2, CCNQ, CCR10, CCSER1, CCT7, CCZ1B, CD164, CD164L2, CD200,
CD247, CD248, CD276, CD302, CD320, CD37, CD47, CD58, CD6, CD63, CD81, CD82, CD83, CD8A, CD9, CD99L2, CDC14B, CDC16, CDC20B, CDC25A, CDC25B, CDC34, CDC37, CDC42, CDC42BPA,
CDC42BPB, CDC42BPG, CDC42EP1, CDC42EP2, CDC42EP3, CDC42EP4, CDC42SE2, CDCA2, CDCA7, CDCP1, CDH2, CDH20, CDH23, CDH24, CDH3, CDH4, CDH7, CDH8, CDHR1, CDIPT, CDK10, CDK13, CDK14, CDK17, CDK2AP1,
CDK2AP2, CDK5, CDK5R1, CDK6, CDK9, CDKL1, CDKL3, CDKL5, CDKN1A, CDKN1C, CDKN2A, CDKN2AIP, CDKN2C, CDNF, CDO1, CDPF1, CDR2, CDS1, CDYL, CDYL2, CEBPG, CECR2, CELF1, CELF4, CELF5,
CELF6, CELSR2, CEMIP2, CEND1, CENPA, CENPB, CENPN, CENPS, CENPS-CORT, CENPT, CENPV, CENPX, CEP112, CEP131, CEP15, CEP170, CEP170B, CEP19, CEP41, CEP55, CEP57, CEP78, CERS1, CERS3, CERS4,
CERS6, CES4A, CETN1, CFAP100, CFAP144, CFAP184, CFAP20DC, CFAP263, CFAP276, CFAP410, CFAP43, CFAP46, CFAP73, CFAP74, CFAP77, CFAP90, CFAP91, CFAP92, CFAP99, CFL1, CFLAR, CGB7, CGGBP1, CGN, CGNL1,
CH25H, CHAC1, CHAD, CHAF1B, CHCHD7, CHCT1, CHD3, CHD4, CHD5, CHD6, CHD9, CHDH, CHFR, CHGA, CHID1, CHKB, CHL1, CHLSN, CHMP1A, CHMP4B, CHMP5, CHN2, CHODL, CHPF, CHPT1,
CHRD, CHRDL1, CHRDL2, CHRNA4, CHRNA6, CHRNA7, CHRND, CHRNE, CHST1, CHST10, CHST12, CHST13, CHST15, CHST5, CHST6, CHST8, CHSY3, CHTF18, CHTF8, CIAO1, CIAO3, CIAPIN1, CIB2, CIBAR1, CIC,
CIDEA, CIDEB, CILP2, CIMAP1B, CIMAP1D, CIMAP2, CIMIP2C, CINP, CIRBP, CISD3, CISH, CITED1, CITED2, CIZ1, CKAP4, CKAP5, CKM, CKS2, CLASP2, CLASRP, CLBA1, CLCN3, CLCN4, CLCN7, CLDN1,
CLDN10, CLDN11, CLDN16, CLDN5, CLDN6, CLDN7, CLEC16A, CLEC1A, CLEC2L, CLEC4C, CLIC5, CLIP1, CLIP3, CLIP4, CLK3, CLMB, CLMP, CLN5, CLN6, CLN8, CLOCK, CLPP, CLPSL2, CLSTN2, CLTA,
CLTB, CLTCL1, CLVS2, CLXN, CLYBL, CMBL, CMPK2, CMTM1, CMTM2, CMTM3, CMTM4, CMYA5, CNBD2, CNEP1R1, CNGA1, CNIH2, CNIH3, CNKSR2, CNMD, CNN1, CNN2, CNN3, CNNM3, CNOT3, CNOT6L,
CNP, CNPPD1, CNPY1, CNRIP1, CNTFR, CNTN2, CNTN4, CNTN5, CNTNAP2, CNTNAP3B, CNTNAP5, COA8, COBL, COCH, COG1, COG8, COL11A2, COL13A1, COL14A1, COL15A1, COL16A1, COL18A1, COL20A1, COL22A1, COL23A1,
COL24A1, COL25A1, COL26A1, COL27A1, COL2A1, COL4A3, COL4A4, COL5A1, COL6A2, COL8A2, COL9A2, COL9A3, COLEC11, COLGALT1, COMMD6, COMMD7, COMP, COMT, COP1, COPG2, COPRS, COPS6, COPZ2, COQ10A, COQ5,
COQ8A, COQ9, CORIN, CORO1A, CORO2B, CORO7, COTL1, COX4I1, COX4I2, COX6B2, COX7A1, COXFA4L3, CPAMD8, CPD, CPE, CPED1, CPLANE2, CPLX1, CPLX2, CPLX3, CPNE5, CPNE7, CPNE9, CPQ, CPSF1,
CPSF3, CPSF7, CPT1A, CPT1C, CPT2, CPTP, CPZ, CR1, CR1L, CR2, CRABP1, CRACDL, CRACR2A, CRACR2B, CRAT, CREB5, CREBBP, CREBRF, CRELD1, CRELD2, CRHR1, CRIM1, CRIP2, CRIPAK, CRISPLD1,
CRISPLD2, CRK, CRLF1, CRLF3, CRLS1, CRMP1, CROCC, CRPPA, CRTAC1, CRTC2, CRTC3, CRY2, CRYBA2, CRYBG1, CRYBG2, CRYGD, CRYGN, CRYM, CRYZL1, CSGALNACT1, CSK, CSMD1, CSMD2, CSNK1D, CSNK1E,
CSNK1G2, CSNK2A2, CSPG5, CSRNP2, CSRP1, CT62, CTBP1, CTBP2, CTBS, CTDP1, CTDSP1, CTDSP2, CTDSPL, CTHRC1, CTNNA1, CTNNA2, CTNNB1, CTNND2, CTNS, CTPS1, CTSA, CTSD, CTSH, CTTNBP2, CTU2,
CTXND1, CUEDC1, CUL2, CUL4A, CUL9, CUX1, CUX2, CWH43, CXCL1, CXCL16, CXCL6, CXCR4, CYB5A, CYB5R1, CYB5R2, CYBC1, CYBRD1, CYGB, CYLD, CYP11A1, CYP1A1, CYP1B1, CYP24A1, CYP26A1, CYP26C1,
CYP27A1, CYP27B1, CYP27C1, CYP2D6, CYP2F1, CYP2W1, CYP39A1, CYP46A1, CYP4F22, CYP51A1, CYREN, CYRIB, CYSRT1, CYTH3, CYTL1, CYYR1, DAAM2, DAB1, DAB2IP, DACT1, DAGLA, DAPK1, DAPK2, DAPK3, DAW1,
DAZAP1, DAZL, DBF4, DBN1, DBNDD2, DBNL, DBX2, DCAF12L2, DCAF13, DCAF16, DCAF4, DCAF6, DCAKD, DCBLD2, DCDC2, DCDC2C, DCHS1, DCHS2, DCLK1, DCLK3, DCTN1, DCUN1D1, DCUN1D2, DCUN1D4, DDAH1,
DDB1, DDC, DDHD1, DDIT4L, DDR1, DDX25, DDX31, DDX42, DDX50, DDX51, DDX59, DDX6, DEAF1, DEGS1, DENND11, DENND1B, DENND2A, DENND2B, DENND2D, DENND4A, DENND4B, DENND5A, DENND6B, DEPDC1B, DEPDC4,
DEPDC7, DERPC, DEUP1, DEXI, DFFB, DGCR8, DGKA, DGKD, DGKG, DGKH, DGKI, DGKK, DGKQ, DGKZ, DHCR7, DHRS11, DHRS12, DHRS4L2, DHRS7, DHRSX, DHX30, DHX37, DHX9, DIABLO, DIAPH1,
DIP2A, DIPK1B, DIRAS2, DIS3L, DISC1, DISP2, DIXDC1, DKK3, DLC1, DLEU1, DLEU7, DLG1, DLG3, DLGAP1, DLGAP2, DLGAP3, DLGAP4, DLK1, DLK2, DLX1, DLX2, DLX3, DLX4, DLX6, DMD,
DMGDH, DMPK, DMRT1, DMRT2, DMRTA2, DMTN, DMWD, DMXL1, DMXL2, DNAAF1, DNAAF3, DNAAF5, DNAAF8, DNAAF9, DNAH1, DNAH10, DNAH2, DNAH8, DNAI1, DNAI3, DNAJA1, DNAJA3, DNAJA4, DNAJB1, DNAJB2,
DNAJB5, DNAJB6, DNAJC1, DNAJC22, DNAJC4, DNAL4, DNASE1, DNLZ, DNM1, DNM1L, DNMBP, DNMT1, DNMT3A, DNMT3B, DNPEP, DNPH1, DNTTIP1, DOC2B, DOCK1, DOCK11, DOCK2, DOCK3, DOCK6, DOK1, DOK4,
DOK5, DOK6, DOK7, DOT1L, DPCD, DPEP1, DPEP3, DPF1, DPF3, DPH6, DPH7, DPP10, DPP3, DPP6, DPP7, DPP9, DPPA5, DPY19L2, DPY19L4, DPYD, DPYS, DPYSL2, DPYSL3, DPYSL4, DPYSL5,
DRAM1, DRAXIN, DRC1, DRC10, DRC11, DRC3, DRC5, DRD1, DRD2, DRD4, DRD5, DRGX, DSC2, DSC3, DSCAM, DSCC1, DSE, DSG2, DST, DSTYK, DTNB, DTNBP1, DTWD2, DTX1, DTX3,
DTX4, DTYMK, DUOX1, DUOXA1, DUS1L, DUS2, DUS3L, DUSP15, DUSP16, DUSP2, DUSP22, DUSP23, DUSP4, DUSP7, DUSP9, DUT, DVL1, DVL3, DYDC1, DYDC2, DYNC1I1, DYNC1LI1, DYNC1LI2, DYNC2I2, DYNLT2,
DYNLT2B, DYNLT5, DYRK1A, DYRK3, DYRK4, DYSF, DZIP1, E2F1, E2F3, E2F4, E2F5, E2F6, E4F1, EARS2, EBF1, EBF2, EBF4, EBP, ECD, ECE1, ECE2, ECEL1, ECHDC1, ECHDC2, ECHS1,
ECI2, ECPAS, ECT2L, EDA, EDC4, EDEM1, EDN3, EED, EEF1A1, EEF1AKMT4, EEF1AKMT4-ECE2, EEF1D, EEF2, EEF2KMT, EEFSEC, EFCAB14, EFEMP1, EFEMP2, EFHC1, EFHC2, EFHD1, EFNA2, EFNA3, EFNA5, EFNB2,
EFNB3, EGFL7, EGFLAM, EGLN2, EGR2, EHBP1L1, EHD2, EHD3, EHMT1, EHMT2, EI24, EID3, EIF1AD, EIF2A, EIF2AK1, EIF2AK2, EIF2D, EIF3F, EIF3M, EIF4A3, EIF4E1B, EIF4E3, EIF4EBP3, EIF4G1, EIF4G2,
EIF5, EIF5A, EIF5AL1, ELAC2, ELAPOR1, ELAPOR2, ELAVL1, ELAVL3, ELF1, ELF2, ELF4, ELFN2, ELK3, ELL, ELMO2, ELN, ELOA, ELOVL1, ELP1, EMC3, EMC8, EMD, EMID1, EMILIN1, EMILIN2,
EMILIN3, EML1, EML2, EML3, EML5, EML6, EMP2, EMX1, EMX2, EN1, ENC1, ENGASE, ENO1, ENO2, ENO3, ENOPH1, ENOSF1, ENPP2, ENTPD2, ENTPD3, ENTPD5, ENTPD6, ENTPD8, ENTR1, EOGT,
EP300, EP400, EP400P1, EPAS1, EPB41L2, EPB41L3, EPB41L4A, EPB41L4B, EPC1, EPC2, EPCAM, EPDR1, EPHA1, EPHA10, EPHA2, EPHA5, EPHA6, EPHA8, EPHB1, EPHB3, EPHB6, EPHX1, EPHX2, EPHX3, EPM2A,
EPO, EPOR, EPPK1, EPS8, EPS8L1, EPS8L2, EPSTI1, ERAS, ERBB2, ERBIN, ERC1, ERC2, ERCC3, ERF, ERFE, ERI3, ERICH1, ERICH3, ERMARD, ERMP1, ERN2, ERO1B, ESPN, ESPNL, ESR1,
ESR2, ESRP1, ESRP2, ESRRA, ESRRG, ETHE1, ETV2, ETV3, ETV5, ETV6, ETV7, EVC2, EVI5L, EVX1, EWSR1, EXD3, EXOC3, EXOC3L4, EXOSC4, EXT2, EXTL3, EYA4, EZR, F2R, F2RL1,
F7, FAABTP, FAAH, FAAP100, FAAP20, FABP5, FADS1, FADS2, FADS3, FAF1, FAHD1, FAIM, FAIM2, FAM107A, FAM110A, FAM110C, FAM114A1, FAM117A, FAM117B, FAM120A, FAM120A2P, FAM120AOS, FAM120C, FAM131A, FAM131B,
FAM131C, FAM133A, FAM135B, FAM13A, FAM13C, FAM149B1, FAM153B, FAM167A, FAM169A, FAM171B, FAM174B, FAM178B, FAM181A, FAM193B, FAM199X, FAM20A, FAM20C, FAM217A, FAM217B, FAM219B, FAM220A, FAM221A, FAM221B, FAM222A, FAM228A,
FAM228B, FAM229A, FAM234A, FAM237B, FAM241B, FAM24B, FAM3A, FAM3B, FAM43A, FAM47E, FAM50A, FAM53A, FAM76B, FAM78A, FAM78B, FAM81A, FAM86C1P, FAM89A, FAM91A1, FAM9C, FANCA, FANCD2OS, FANK1, FAR2, FARP1,
FAS, FASN, FASTK, FAT4, FBH1, FBLN1, FBLN2, FBLN5, FBLN7, FBN1, FBN2, FBN3, FBRSL1, FBXL13, FBXL14, FBXL16, FBXL18, FBXL19, FBXL2, FBXL20, FBXL6, FBXL7, FBXL8, FBXO10, FBXO11,
FBXO15, FBXO17, FBXO2, FBXO21, FBXO25, FBXO27, FBXO31, FBXO32, FBXO33, FBXO34, FBXO36, FBXO4, FBXO41, FBXO43, FBXO44, FBXO45, FBXO9, FBXW11, FBXW4, FBXW7, FCGRT, FCHO1, FCHSD2, FCSK, FDFT1,
FECH, FES, FEZ1, FEZF1, FEZF2, FFAR1, FFAR4, FGD1, FGD6, FGF11, FGF12, FGF13, FGF14, FGF19, FGF2, FGF22, FGF3, FGF8, FGF9, FGFR2, FGFR3, FGFR4, FGFRL1, FGR, FH,
FHDC1, FHIP2B, FHL1, FHL2, FHOD1, FIBCD1, FIGN, FILIP1L, FIP1L1, FIZ1, FKBP11, FKBP1A, FKBP1B, FKBP1C, FKBP4, FKBP8, FKRP, FLI1, FLII, FLNA, FLOT2, FLT1, FLT4, FLYWCH1, FLYWCH2,
FMNL1, FMNL3, FN1, FN3K, FNDC10, FNDC11, FNDC3A, FNDC3B, FNDC4, FNDC5, FNIP2, FOLH1, FOSB, FOXA1, FOXA3, FOXB2, FOXC1, FOXC2, FOXD1, FOXD3, FOXE3, FOXF1, FOXF2, FOXI1, FOXI2,
FOXI3, FOXJ1, FOXJ2, FOXJ3, FOXK1, FOXK2, FOXL2NB, FOXN3, FOXN4, FOXO1, FOXP1, FOXP2, FOXP4, FOXRED2, FPGS, FREM2, FRMD4B, FRMD5, FRMD8, FRMPD1, FRS3, FSCN1, FSCN2, FSD1, FSIP2,
FST, FSTL1, FTCD, FTHL17, FTMT, FUCA1, FURIN, FUZ, FXN, FXYD6, FXYD7, FYN, FYTTD1, FZD4, FZD7, FZD8, FZR1, G0S2, G3BP1, GAB1, GAB2, GABARAP, GABARAPL2, GABBR2, GABRA5,
GABRB3, GABRD, GABRG3, GABRQ, GAD1, GAD2, GADD45A, GADD45G, GADD45GIP1, GAK, GAL3ST3, GALC, GALE, GALK1, GALNS, GALNT10, GALNT12, GALNT17, GALNT18, GALNT3, GALNT4, GALNT6, GALNT9, GALR2, GALT,
GAMT, GAPDH, GAPVD1, GAREM2, GAS2, GAS7, GASK1A, GATA2, GATA3, GATA4, GATA5, GATA6, GATAD2A, GATAD2B, GATM, GBA2, GBGT1, GBX1, GBX2, GCA, GCFC2, GCGR, GCHFR, GCN1, GCNA,
GCNT1, GCNT2, GCSAML, GDA, GDAP1, GDAP1L1, GDF1, GDF11, GDF6, GDI1, GDNF, GDPD5, GDPGP1, GEMIN6, GEMIN7, GEN1, GET4, GFAP, GFER, GFOD1, GFPT1, GFPT2, GFRA1, GFRA2, GFRA3,
GFY, GGA1, GGACT, GGH, GGN, GGPS1, GGT7, GHR, GHSR, GID4, GIPC1, GIPR, GIT1, GJA4, GJB3, GJB6, GJC1, GJD2, GKAP1, GLB1, GLCCI1, GLDN, GLI1, GLI2, GLI3,
GLIS1, GLIS2, GLIS3, GLP1R, GLRB, GLRX2, GLRX5, GLS2, GLT1D1, GLT8D2, GLTP, GLUD1, GLUD2, GLUL, GMDS, GMFG, GMIP, GML, GMNC, GMPPB, GNA11, GNA12, GNA13, GNA15, GNAI1,
GNAI2, GNAL, GNAO1, GNAQ, GNAS, GNAT1, GNAZ, GNB1, GNB2, GNB3, GNB4, GNE, GNG4, GNL3, GNMT, GNPTAB, GOLGA7B, GOLGA8B, GOLIM4, GOLM2, GORASP1, GPAA1, GPAT3, GPC1, GPC3,
GPD2, GPER1, GPHN, GPI, GPLD1, GPM6B, GPN2, GPN3, GPR108, GPR12, GPR135, GPR137, GPR137C, GPR139, GPR143, GPR153, GPR156, GPR157, GPR160, GPR161, GPR176, GPR26, GPR27, GPR3, GPR37,
GPR4, GPR6, GPR68, GPR75, GPR83, GPR85, GPRASP1, GPRIN2, GPS1, GPS2, GPSM1, GPSM2, GPT2, GPX4, GPX7, GRAMD1B, GRAMD1C, GRAMD2A, GRAMD4, GRB10, GRB14, GREB1, GREM2, GRHL3, GRIA4,
GRID1, GRID2, GRID2IP, GRIFIN, GRIK3, GRIK4, GRIK5, GRIN1, GRIN2A, GRIN2B, GRIN2C, GRIN3B, GRINA, GRK3, GRK4, GRK6, GRM2, GRM5, GRM6, GRM7, GRM8, GRP, GRPEL1, GRSF1, GSAP,
GSC2, GSDMD, GSDME, GSE1, GSG1L, GSK3A, GSK3B, GSKIP, GSN, GSR, GSTZ1, GSX2, GTF2A1, GTF2E2, GTF2H5, GTF3A, GTF3C4, GTPBP10, GTPBP2, GTPBP3, GTPBP6, GUCD1, GUCY1B1, GUSB, GVQW3,
GXYLT1, GXYLT2, GYG1, GYG2, GZF1, H1-0, H1-8, H2AZ2, H3-4, HAAO, HACD4, HACE1, HADH, HAGHL, HAND2, HAPLN1, HAPLN2, HAPLN4, HAPSTR1, HARBI1, HAS1, HAS3, HAUS3, HBEGF, HBM,
HCFC2, HCN1, HCN2, HCN3, HCRTR1, HDAC1, HDAC11, HDAC3, HDAC4, HDAC5, HDAC7, HDAC9, HDDC3, HDGFL2, HDGFL3, HDHD3, HDHD5, HDLBP, HEATR5A, HEBP1, HEBP2, HECA, HECW1, HEG1, HELT,
HELZ, HELZ2, HERC3, HERC6, HERPUD2, HES6, HEXB, HEXD, HEY1, HFM1, HGH1, HGSNAT, HHAT, HHEX, HHIP, HIBADH, HIBCH, HIC1, HIF3A, HIPK2, HIRA, HIVEP1, HLCS, HLF, HM13,
HMCN1, HMCN2, HMG20A, HMG20B, HMGA1, HMGB1, HMGB2, HMGB3, HMGCLL1, HMGN1, HMGN2, HMSD, HMX3, HNF4G, HNRNPA0, HNRNPA2B1, HNRNPAB, HNRNPDL, HNRNPF, HNRNPK, HNRNPL, HNRNPM, HNRNPUL1, HOMER1, HOOK1,
HOOK2, HOOK3, HORMAD2, HOXA1, HOXA3, HOXA4, HOXA5, HOXA6, HOXA7, HOXA9, HOXB2, HOXB5, HOXB6, HOXB7, HOXD1, HOXD10, HOXD11, HOXD13, HOXD3, HOXD8, HOXD9, HP1BP3, HPCA, HPN, HPS1,
HPS4, HRAS, HRH3, HRK, HS3ST1, HS3ST2, HS3ST3A1, HS3ST4, HS3ST6, HS6ST3, HSBP1, HSBP1L1, HSD11B1L, HSD11B2, HSD17B1, HSDL1, HSF4, HSF5, HSP90AA1, HSPA12A, HSPA12B, HSPB1, HSPB6, HSPB9, HSPD1,
HSPE1, HSPE1-MOB4, HSPG2, HTATIP2, HTR1B, HTR4, HTR6, HTR7, HTRA1, HTT, HVCN1, HYI, IAH1, IBA57, ICA1, ICA1L, ICE1, ICMT, ID4, IDH3A, IDUA, IER5L, IFIH1, IFIT5, IFNLR1,
IFRD2, IFT140, IFT25, IFT38, IFT80, IFT81, IGDCC4, IGF1R, IGF2, IGF2BP1, IGF2BP2, IGF2BP3, IGFBP2, IGFBP5, IGFBP6, IGFBPL1, IGHV2OR16-5, IGSF22, IGSF9, IGSF9B, IHH, IHO1, IKBKB, IKZF1, IKZF2,
IKZF4, IL10RA, IL10RB, IL12A, IL12B, IL12RB2, IL13, IL15RA, IL16, IL17B, IL17D, IL17RB, IL17RC, IL18R1, IL20RA, IL27RA, IL4R, IL5RA, IL6R, IL6ST, ILDR1, ILDR2, IMMP2L, IMPA2, IMPDH1,
INAVA, INCA1, INF2, ING2, ING5, INHBA, INKA1, INKA2, INPP1, INPP5A, INPP5F, INPPL1, INSC, INSL3, INSL6, INSM1, INSM2, INSR, INSRR, INSYN1, INSYN2A, INTS1, INTS10, INTS11, INTS5,
INTS6, IP6K1, IPMK, IPO7, IPO9, IQCK, IQGAP1, IQGAP2, IQSEC1, IRAK3, IRF2BPL, IRF5, IRF6, IRF7, IRF8, IRGM, IRGQ, IRS1, IRS2, IRS4, IRX1, IRX3, IRX4, IRX6, ISCA1,
ISCU, ISL1, ISLR2, ISM1, ISM2, ISOC1, IST1, ISYNA1, ITFG1, ITGA11, ITGA2, ITGA2B, ITGA3, ITGA4, ITGA7, ITGA9, ITGAE, ITGB1, ITGB1BP1, ITGB2, ITGB3BP, ITGB4, ITGB7, ITGB8, ITPKA,
ITPR2, ITPR3, ITPRID1, ITPRIP, ITPRIPL1, ITPRIPL2, ITSN2, IZUMO4, JADE2, JAG1, JAK2, JAKMIP1, JAM3, JDP2, JMJD1C, JMJD4, JMJD6, JMJD8, JOSD2, JPH3, JPT1, JPT2, JRK, JSRP1, JTB,
JUND, JUP, KALRN, KANK2, KANK3, KANSL1, KANSL3, KARS1, KASH5, KAT14, KAT2A, KAT6A, KAT6B, KAT8, KAZALD1, KAZN, KBTBD12, KBTBD8, KCMF1, KCNA1, KCNA2, KCNA4, KCNAB3, KCNB1, KCNB2,
KCNC1, KCNC2, KCNC3, KCNC4, KCND2, KCND3, KCNE3, KCNE5, KCNF1, KCNG1, KCNG2, KCNH1, KCNH2, KCNH3, KCNH4, KCNH5, KCNH6, KCNH8, KCNIP1, KCNIP2, KCNIP3, KCNIP4, KCNJ10, KCNJ11, KCNJ3,
KCNJ4, KCNJ5, KCNK10, KCNK12, KCNK13, KCNK15, KCNK2, KCNK3, KCNK4, KCNK6, KCNK9, KCNMA1, KCNN1, KCNN2, KCNQ1, KCNQ2, KCNQ3, KCNQ4, KCNS1, KCNS2, KCNS3, KCNT1, KCP, KCTD1, KCTD12,
KCTD13, KCTD14, KCTD15, KCTD17, KCTD19, KCTD2, KCTD5, KCTD7, KCTD9, KDELR2, KDF1, KDM2A, KDM2B, KDM3A, KDM4B, KDM4C, KDM5B, KDM6A, KDR, KDSR, KEAP1, KHDRBS1, KHDRBS2, KHDRBS3, KHSRP,
KIAA0040, KIAA0319, KIAA1217, KIAA1328, KIAA1549, KIAA1671, KIAA1755, KIF12, KIF13A, KIF17, KIF19, KIF1A, KIF1B, KIF1C, KIF21A, KIF21B, KIF26A, KIF26B, KIF27, KIF2A, KIF3A, KIF3B, KIF3C, KIF4B, KIF5A,
KIF5C, KIF6, KIFC2, KIFC3, KIRREL2, KIRREL3, KIT, KL, KLC1, KLC2, KLC3, KLF10, KLF11, KLF13, KLF15, KLF16, KLF3, KLF5, KLF6, KLF7, KLHDC10, KLHDC2, KLHDC7B, KLHDC9, KLHL11,
KLHL17, KLHL25, KLHL26, KLHL29, KLHL32, KLHL34, KLHL35, KLHL36, KLHL42, KLHL8, KLLN, KLRD1, KMT2A, KMT2B, KMT2E, KMT5A, KMT5B, KMT5C, KNDC1, KNOP1, KNTC1, KPNB1, KRABD3, KRAS, KREMEN1,
KREMEN2, KRIT1, KRT10, KRT10-AS1, KRT18, KRT19, KRT7, KRT72, KRT86, KRTCAP3, KSR1, KTN1, KXD1, KY, KYAT1, L1CAM, L3MBTL1, L3MBTL3, LACTB, LAD1, LAMA5, LAMB1, LAMP3, LAMTOR2, LANCL2,
LAPTM4B, LARGE1, LARGE2, LARP1, LARP4B, LASP1, LAT, LAYN, LBH, LBHD2, LBX1, LBX2, LCK, LCORL, LDHAL6A, LDLRAD4, LEF1, LEFTY1, LENG8, LEP, LEPR, LEPROTL1, LETM1, LETM2, LFNG,
LGALSL, LGI2, LGI3, LGI4, LGR4, LGR5, LGR6, LHFPL3, LHFPL4, LHPP, LHX1, LHX2, LHX3, LHX6, LIAT1, LIG1, LIG3, LIMA1, LIMCH1, LIMD1, LIMD2, LIMK1, LIMK2, LIMS2, LIN28B,
LIN9, LINGO1, LIPA, LITAF, LLGL1, LLGL2, LMBR1, LMF1, LMF2, LMNA, LMNB1, LMNB2, LMNTD2, LMO2, LMO4, LMO7, LMTK1, LMX1A, LMX1B, LNP1, LONRF1, LONRF3, LOX, LOXL3, LOXL4,
LPAR3, LPCAT1, LPGAT1, LPIN1, LRAT, LRATD1, LRATD2, LRCH4, LRFN2, LRFN3, LRFN5, LRP3, LRP5, LRP8, LRPAP1, LRRC1, LRRC10B, LRRC14, LRRC2, LRRC20, LRRC24, LRRC25, LRRC27, LRRC32, LRRC34,
LRRC36, LRRC37A3, LRRC37B, LRRC3B, LRRC4, LRRC42, LRRC43, LRRC45, LRRC4B, LRRC7, LRRC71, LRRC74B, LRRC75A, LRRC8A, LRRC8B, LRRC8C, LRRC8D, LRRC9, LRRD1, LRRFIP1, LRRK1, LRRK2, LRRN1, LRRN2, LRWD1,
LSM3, LSM4, LSM6, LSM7, LSR, LSS, LTB4R, LTBP3, LTBP4, LTBR, LTF, LUC7L, LUC7L3, LUZP1, LUZP2, LY6D, LY6E, LY75, LYL1, LYNX1, LYPD1, LYPD6B, LYPLA1, LYPLAL1, LYRM9,
LYSET, LYST, LZTR1, LZTS2, LZTS3, M1AP, MACF1, MACIR, MACO1, MACROD1, MACROH2A1, MACROH2A2, MAD1L1, MAD2L1BP, MAD2L2, MADCAM1, MADD, MAF, MAF1, MAFK, MAG, MAGI1, MAGI2, MAGI3, MAGIX,
MAJIN, MAL, MAL2, MAMLD1, MAMSTR, MAN1A1, MAN1A2, MAN1B1, MAN1C1, MAN2A1, MAN2A2, MAN2B1, MANEA, MANF, MAOB, MAP1LC3A, MAP1LC3B, MAP1S, MAP2, MAP2K2, MAP2K3, MAP2K5, MAP3K11, MAP3K3, MAP3K4,
MAP3K8, MAP4K2, MAP4K5, MAP6, MAP6D1, MAP7D1, MAP9, MAPK10, MAPK12, MAPK13, MAPK14, MAPK15, MAPK6, MAPK8, MAPK8IP1, MAPK8IP3, MAPK9, MAPKAP1, MAPKAPK2, MAPKAPK3, MAPRE2, MAPRE3, MARCHF1, MARCHF10, MARCHF11,
MARCHF2, MARCHF3, MARCHF7, MARCHF8, MARK2, MARK4, MARS1, MARS2, MARVELD1, MARVELD3, MAST1, MAST3, MAST4, MATCAP1, MATCAP2, MATK, MAZ, MBD2, MBD3, MBD3L1, MBNL3, MBOAT7, MBTD1, MC5R, MCAM,
MCAT, MCF2, MCF2L, MCF2L2, MCFD2, MCL1, MCM3AP, MCM4, MCM7, MCOLN1, MCOLN2, MCOLN3, MCPH1, MCRIP1, MCRIP2, MCTP2, MCU, MCUB, MDFI, MDFIC, MDGA1, MDGA2, MDH2, MDK, ME1,
ME2, ME3, MEAF6, MECP2, MED12L, MED13L, MED14, MED15, MED16, MED22, MED25, MED8, MEDAG, MEF2A, MEF2B, MEF2C, MEF2D, MEGF10, MEGF6, MEGF9, MEIOB, MEIOC, MEIS1, MEIS2, MEIS3,
MELK, MELTF, MERTK, MESP1, MEST, MET, METAP1D, METRN, METRNL, METTL21A, METTL23, METTL24, METTL26, MEX3A, MEX3B, MEX3C, MEX3D, MFAP2, MFGE8, MFSD1, MFSD6L, MGAT1, MGAT3, MGAT4B, MGLL,
MGME1, MGMT, MGST1, MGST3, MIB1, MIB2, MICAL3, MICALL1, MICALL2, MICOS13, MICU2, MICU3, MIEF2, MIF, MIF4GD, MIMS1, MINAR1, MINK1, MINPP1, MIPOL1, MIR9-1HG, MISO1, MISP3, MIXL1, MKI67
